Gene list: cell-matrix adhesion
Species: Homo sapiens
Database: Harmonizome dataset GO Biological Process Annotations 2015
Description: The binding of a cell to the extracellular matrix via adhesion molecules. (Gene Ontology, GO_0007160)
Link: http://amigo.geneontology.org/amigo/term/GO:0007160
Set type: biological process

Genes (95):
- ADAM15 (ADAM metallopeptidase domain 15)
- ADAM9 (ADAM metallopeptidase domain 9)
- ADAMTS12 (ADAM metallopeptidase with thrombospondin type 1 motif 12)
- ADAMTS13 (ADAM metallopeptidase with thrombospondin type 1 motif 13)
- AGT (angiotensinogen)
- ANGPTL3 (angiopoietin like 3)
- BCAM (basal cell adhesion molecule (Lutheran blood group))
- BCL2L11 (BCL2 like 11)
- CCL21 (C-C motif chemokine ligand 21)
- CCN2 (cellular communication network factor 2)
- CD34 (CD34 molecule)
- CD44 (CD44 molecule (IN blood group))
- CD63 (CD63 molecule)
- CDK5 (cyclin dependent kinase 5)
- COL13A1 (collagen type XIII alpha 1 chain)
- COL17A1 (collagen type XVII alpha 1 chain)
- COL3A1 (collagen type III alpha 1 chain)
- COL5A3 (collagen type V alpha 3 chain)
- CTNNB1 (catenin beta 1)
- DAG1 (dystroglycan 1)
- DDR1 (discoidin domain receptor tyrosine kinase 1)
- DEFB118 (defensin beta 118)
- ECM2 (extracellular matrix protein 2)
- EDA (ectodysplasin A)
- EMP2 (epithelial membrane protein 2)
- EPDR1 (ependymin related 1)
- FBLN5 (fibulin 5)
- FERMT2 (FERM domain containing kindlin 2)
- FGA (fibrinogen alpha chain)
- FGB (fibrinogen beta chain)
- FGG (fibrinogen gamma chain)
- FN1 (fibronectin 1)
- FREM1 (FRAS1 related extracellular matrix 1)
- GP5 (glycoprotein V platelet)
- HOXD3 (homeobox D3)
- HPSE (heparanase)
- ILK (integrin linked kinase)
- ITGA1 (integrin subunit alpha 1)
- ITGA10 (integrin subunit alpha 10)
- ITGA11 (integrin subunit alpha 11)
- ITGA2 (integrin subunit alpha 2)
- ITGA2B (integrin subunit alpha 2b)
- ITGA3 (integrin subunit alpha 3)
- ITGA4 (integrin subunit alpha 4)
- ITGA6 (integrin subunit alpha 6)
- ITGA7 (integrin subunit alpha 7)
- ITGA8 (integrin subunit alpha 8)
- ITGAL (integrin subunit alpha L)
- ITGAV (integrin subunit alpha V)
- ITGB1 (integrin subunit beta 1)
- ITGB1BP1 (integrin subunit beta 1 binding protein 1)
- ITGB2 (integrin subunit beta 2)
- ITGB3 (integrin subunit beta 3)
- ITGB4 (integrin subunit beta 4)
- ITGB5 (integrin subunit beta 5)
- ITGB6 (integrin subunit beta 6)
- ITGB7 (integrin subunit beta 7)
- ITGB8 (integrin subunit beta 8)
- JAM3 (junctional adhesion molecule 3)
- LIMS1 (LIM zinc finger domain containing 1)
- LYPD3 (LY6/PLAUR domain containing 3)
- LYVE1 (lymphatic vessel endothelial hyaluronan receptor 1)
- MADCAM1 (mucosal vascular addressin cell adhesion molecule 1)
- MKLN1 (muskelin 1)
- MUC4 (mucin 4, cell surface associated)
- NID1 (nidogen 1)
- NID2 (nidogen 2)
- NPNT (nephronectin)
- OTOA (otoancorin)
- PARVG (parvin gamma)
- PKD1 (polycystin 1, transient receptor potential channel interacting)
- PPFIA1 (PPFI scaffold protein A1)
- PPFIA2 (PPFI scaffold protein A2)
- RAC1 (Rac family small GTPase 1)
- RAPH1 (Ras association (RalGDS/AF-6) and pleckstrin homology domains 1)
- SGCE (sarcoglycan epsilon)
- SIGLEC1 (sialic acid binding Ig like lectin 1)
- SNED1 (sushi, nidogen and EGF like domains 1)
- SORBS1 (sorbin and SH3 domain containing 1)
- SRF (serum response factor)
- TECTA (tectorin alpha)
- TEK (TEK receptor tyrosine kinase)
- THBS3 (thrombospondin 3)
- TIAM1 (TIAM Rac1 associated GEF 1)
- TIMM10B (translocase of inner mitochondrial membrane 10B)
- TMEM8B (transmembrane protein 8B)
- TNN (tenascin N)
- TNXB (tenascin XB)
- TRPM7 (transient receptor potential cation channel subfamily M member 7)
- TSC1 (TSC complex subunit 1)
- VCAM1 (vascular cell adhesion molecule 1)
- VCL (vinculin)
- VTN (vitronectin)
- VWA2 (von Willebrand factor A domain containing 2)
- ZYX (zyxin)
